Organism: Homo sapiens
Source: Probes & Drugs

Targets (5):
- SCN3A (sodium voltage-gated channel alpha subunit 3): biochemical pActivity 5.0; cellular pActivity 5.0
- SCN2A (sodium voltage-gated channel alpha subunit 2): biochemical pActivity 5.0; cellular pActivity 5.0
- SCN9A (sodium voltage-gated channel alpha subunit 9): biochemical pActivity 5.0; cellular pActivity 5.0
- SCN10A (sodium voltage-gated channel alpha subunit 10): biochemical pActivity 6.44; cellular pActivity 6.43
- SCN5A (sodium voltage-gated channel alpha subunit 5): biochemical pActivity 4.92; cellular pActivity 4.92

Compound: PD189393
